# exit from mitosis

Organism: Mus musculus
Source: Gene Ontology annotations
Aspect: biological process
Evidence codes: IEA electronic annotation; IMP mutant phenotype; ISO sequence orthology; ISS sequence or structural similarity

The cell cycle transition where a cell leaves M phase and enters a new G1 phase. M phase is the part of the mitotic cell cycle during which mitosis and cytokinesis take place.

Genes annotated directly (10):
- Nfia (nuclear factor I/A): acts upstream of or within, IMP PMID:31128945
- Chmp4b (charged multivesicular body protein 4B): involved in, ISS
- Eps8 (EGFR pathway substrate 8): involved in, IMP PMID:23314863
- Nfix (nuclear factor I/X): acts upstream of or within, IMP PMID:31128945
- Clasp1 (CLIP associating protein 1): involved in, ISO
- Clasp2 (CLIP associating protein 2): involved in, ISS; ISO
- Nfib (nuclear factor I/B): acts upstream of or within, IMP PMID:31128945
- Rpl24 (ribosomal protein L24): acts upstream of or within, IMP PMID:10049578
- Spast (spastin): involved in, ISS; ISO
- Ppp2r2d (protein phosphatase 2, regulatory subunit B, delta): involved in, ISS

Genes annotated directly: involved in, ISS; IEA; ISO (5):
- Ube2s (ubiquitin-conjugating enzyme E2S)
- Chmp2a (charged multivesicular body protein 2A)
- Chmp7 (charged multivesicular body protein 7)
- Ctdp1 (CTD phosphatase subunit 1)
- Ube2c (ubiquitin-conjugating enzyme E2C)

Identifier: GO:0010458
Synonyms: exit from mitotic division; mitotic exit
Parent terms: is a mitotic cell cycle phase transition; part of mitotic nuclear division
